Organism: Arabidopsis thaliana
Source: AGRIS AtRegNet (part 2 of 2)

DAP-seq targets, PMID 27203113, continued:
AT5G20820, AT3G14220, AT5G65530, AT1G22910, sks13, FAD6, LSH6, AT4G25835, NADP-ME4, EFE, HB25, AT1G11730, AT5G04170, RCAR1, ECP63, AT5G52055, AGT2, AT5G49320, AT2G19650, AT3G48120, AT3G49220, AT4G38040, AGP31, SIP3, AT1G18360,
AT5G02890, CYP71B10, AT4G12650, AT5G67010, SUVH7, AT3G51370, AT1G75770, AT5G11090, CRK32, AT3G33055, AT4G39952, MGL, AT4G38020, AT5G51920, AT5G16040, ASHR2, AT3G02280, AT2G40050, AT1G20500, RPT1A, AT1G28630, AT5G11580, GLC, GER2, AT5G19500,
BGLU6, AT5G22070, AT2G41610, AT3G03280, NAC089, AT2G40230, GRP4, AT2G05590, MYB61, GAUT9, MEE21, AT2G01008, AT5G16380, PGL2, AGD8, ELO3, PUP14, AT1G01471, AT5G56100, IQD19, AT3G55485, AT2G37980, APRR2, MORF1, AT3G17580,
SETH5, ABCG23, SADHU10-1, NAC048, LRL1, AT5G40830, AT5G38720, ERF-1, AT1G33510, AT1G19970, AT5G49710, AT5G07740, AT4G26830, AT1G75360, CEV1, AT2G27130, AT1G68470, AT1G80960, PUB38, AT3G05990, AT5G46600, AT2G42550, PIL5, AT5G57340, TSK,
SRF5, AT1G05270, AT2G45460, AT4G11040, AMK2, AT1G48750, AT3G52800, SUC7, AT5G24990, AT5G58150, AT2G26050, AT2G13180, AT1G35290, AT2G10602, WRKY3, AT2G31218, AT1G22230, AT1G07728, AT2G35345, AT5G64230, ATG8E, AT5G14370, AT3G18500, AT1G27090, AT4G13990,
AT3G30250, PCL1, UGT72E2, AT1G72510, AT1G21520, CUL4, AT4G29240, AT2G13300, AT1G22030, SWEET9, PUR7, AGL38, AT5G65880, AT2G22905, ORP1C, AT5G14690, AT3G28005, LCR68, PPC3, AT2G45780, AT4G26480, AT3G21290, CLE41, AT1G64380, AT3G53890,
C4H, AT1G54520, CYP51G2, AT5G04810, TIC, AT3G44710, ddf2, AT5G59130, VPS46.2, AT2G37830, AT2G39240, GA3OX2, AT5G53850, CRK42, HCF243, AT5G41270, ZYP1b, AT5G46195, GIP1, PRA1.F4, AT3G09980, AT5G57710, CSLD6, AT5G46874, cPT4,
AT3G57890, AT3G25600, AT2G18670, AT2G39980, AT1G05310, PMAT1, DOF6, AT1G53600, PLC5, AT4G31020, AT3G06130, AT3G15480, NCRK, AT1G51610, AT4G03340, AT1G30700, MYB73, AKRP, AT4G03460, NIC2, AT4G28460, KEA1, AT5G23430, ATM, RAB8C,
UBP19, UPL5, PLP3a, XXT5, scpl25, AT1G36940, NHL3, RAP2.6, MEI1, MBD13, WPP2, STO, SVP, AT5G57035, AT3G26080, AT1G29980, ARI8, AT1G34200, ROH1, AT4G23030, AT5G28280, AT1G77260, UGT71B6, OBP1, AT1G70550,
RHD2, AT3G19500, AT1G35200, AT4G31430, AT5G08200, WRKY26, AT1G49980, AT1G55210, ATPMEPCRB, MPK20, AT1G72175, AT4G12065, FBW2, AT5G49840, MAT3, AT5G46730, HVA22K, AT1G16840, AT1G80580, HSF3, AT1G15800, ANT1, AT5G58000, AT5G22310, WRKY58,
SNC1, MCT2, KIN1, AT5G10700, AT4G12735, SK4, AT5G11550, AT1G13970, PPDK, AT2G27060, AT5G05820, PHOT1, AT3G12950, AT3G53402, RLK902, AT5G19730, DRH1, PDF1.5, AT1G18120, AT1G29140, AT2G46850, CLL2, BME3, CNGC18, EXT3,
AT2G20330, AT5G06560, ADT6, CIPK15, MORF6, AT1G53440, AT1G14680, LSH2, SCP2, AT4G33940, AT1G44414, CDF3, AT3G08840, ETP2, JMJD5, AT4G00467, AT4G38900, HB-2, CSDP1, HB-1, AT3G54290, YUC1, HBP5, AT5G65615, AT2G34970,
CYT1, AT2G25530, AT2G32170, AT5G17070, IQD20, AT1G80060, RBP31, AT1G49032, AT2G36970, AT5G20160, AT3G13910, AT5G19840, AT5G55580, AT5G48750, AT2G37585, AT3G04550, AT1G66820, NTT, AT5G27810, AT3G24670, EMB2756, AT5G65440, AT5G05250, AAE14, QKY,
AT1G06640, AT2G06025, AT3G11530, VSR4, AT3G20260, AT1G29530, AT5G09760, PUM20, LCR66, AT3G09440, ERF53, AT3G15530, AOX2, AGL42, TRM14, RIBA2, IRX12, NAC027, AT4G38260, CYP86C1, DCP5, PPa4, SERPIN1, AT3G07210, FBS3,
AT5G57570, AT4G29440, AT4G21437, AT5G14011, NAC060, AT3G26700, PHR1, AT1G49750, AGP14, AT2G18162, HAI1, PRX52, XBAT33, AT3G52605, AT1G31310, AT3G09750, SUVR2, NSI, AT5G46870, AT5G63100, TINY2, MAN1, BAS, AT2G38520, AT5G13470,
AT2G42835, GRP2B, SEC15A, AGP30, AT5G15940, WR3, AT4G34310, SHM4, AT1G64700, MEE26, AT5G19120, AT2G27935, CAC3, USP, AT1G76460, AT2G04510, AT5G23520, AT1G21680, UNE17, AT3G61870, MEE15, IDD12, WPP1, BAG1, AT3G19920,
SS3, AT1G61780, OMTF3, AT3G01490, AT3G49925, ATCHX8, TRM15, AT4G27875, AT5G03100, CCP2, AT2G25830, AT5G06330, AGP18, FEI2, MCM8, AT2G40280, AT5G49600, PPOX, MYB108, AAP3, AT1G19530, AT5G44410, RECQ4A, AT1G68330, NAGS1,
NTRA, CRT1b, AT5G34790, GSA1, VHA-A, AT3G07010, CAF1b, PUM4, AT4G17990, FLA8, SOS5, PHB4, AIG2L, AT5G01849, VPS24.2, ERF8, GAE6, AT1G12500, RPK1, AT3G05570, MCM2, AT1G22290, AT2G43480, RAD51D, AT2G31990,
AT3G19990, AT4G30097, SRO5, AT5G55507, AT1G55365, NFU5, LPAT2, RIC2, SRF6, AT4G32030, AT1G02810, AT5G62890, SOL1, AT3G53950, PUB43, AT5G63690, AT4G02425, AT1G28610, AT2G28810, AT1G04985, AT2G43018, AT3G04970, LOX4, AT3G52630, AT5G06590,
AT4G10750, AT4G12432, AT3G59940, GolS3, AT5G27930, AT3G15630, CLC-E, XSP1, AT5G04235, XIB, AT3G54630, AT1G28650, XTH24, AT2G25409, AT1G01453, BEE2, AT1G08870, AT5G52890, HCD1, AT1G17270, AT1G28680, CIA2, PRA1.B1, AGD1, AT4G18425,
AT3G05100, ROPGEF11, GRXS13, PAB8, LUG, AT5G15620, ENODL17, GLCAK, ABCG11, AT2G23780, PLP8, AT5G44230, AT1G10865, ENODL14, AT1G19500, AT1G69580, AT2G22795, AT2G35387, AT3G48240, AT2G02061, ADAP, JAZ3, IMS2, HOT5, PIP5K6,
AT2G02835, AT3G13845, AT1G04910, AT1G26650, AT4G33770, AT2G38870, AT2G15765, ANK1, AT3G16370, Plsp2A, CXE12, ETP1, ASPG1, AT3G30460, PRF5, SVL2, AT1G16230, AT3G14120, AT3G61560, LOH1, CYP708A2, MES9, AT2G32350, AT4G32800, AT4G40050,
AT2G44120, AT5G66580, AT2G36632, WIP3, ftsh10, CGR3, FSD1, AT3G07565, AT1G55360, AT2G25760, AT3G15680, AT1G49650, AT4G16024, AT4G04601, SRF8, GTE7, AT2G40400, AT3G24840, AT1G28390, NAC073, AT5G42860, CYCB2;3, TLP1, CLC2, AT3G01400,
AT5G10760, AT1G16680, MEE23, AT3G61950, AT1G63350, AT5G25080, AT2G19806, AT3G47670, AT5G57310, MYB43, G6PD5, ACO2, AT3G43690, AT3G22415, AT2G21990, WCRKC1, AT2G28690, AT5G45880, AT5G54400, PLSP1, AT2G37530, DCL4, FIP1, CSLG3, AT1G68220,
MYB34, PAP22, COBL11, IDH-IV, AT1G08340, AT1G50450, AT5G65290, MGT4, MYB25, ERF11, AGP41, AT1G29040, AT2G05435, ABCG39, GUS2, AT5G35698, Tic20-II, AT3G60380, AT4G37520, AT5G41940, TIFY7, AT1G13608, AT2G26692, BTF3, ChiC,
AT2G39750, AT4G01985, AT3G04590, AT5G60070, FRS3, AT4G33970, AT1G77680, AT3G01170, AT2G25210, AT2G25650, LSP1, UGT78D2, GolS1, AT1G53780, AT5G50020, emb2742, AT1G76880, AT2G42220, SAUR26, SCAB1, AT4G26980, LYK5, GSTU13, AT3G49230, COR15B,
PAO3, AT3G25210, AT5G63170, AT4G13100, AT4G36840, AT1G27990, AT3G50685, FDM3, SUT2, BEE1, AT2G25800, NDP1, SULTR3;2, AT3G29300, AT5G43420, REF6, AT3G27880, TAP38, TT12, AT1G30340, AT3G07340, AT4G28650, AT4G19450, AT3G58640, LARP6b,
AT2G20030, AT1G15830, AT1G64180, UMAMIT20, ABI2, AT3G16800, AT1G15840, AT2G38730, AT1G17620, AT5G55360, UDG4, NRPD7, AT1G14650, AT5G18460, AT1G28580, ATHAL3B, AT3G28140, AT1G76610, AT3G51720, HAM1, AT5G61890, DAW1, AGL31, AT2G38070, ATL5,
BBX16, AT4G24160, AT2G30680, AT3G21755, AT3G13310, GAUT13, ALDH5F1, GATA6, MC2, XERICO, GDU1, AT3G09030, HTA12, AT1G06170, CAF2, AT4G33310, SCPL11, AT3G45230, AT5G15660, AT1G15130, AT5G61710, AT5G16350, AT2G37880, LTP4, SAUR9,
AT1G14940, AT3G55840, AT4G20310, AT2G24696, AT4G34265, AT5G14050, AT5G67640, AT5G42050, AT2G20495, AT5G26790, AT3G07310, CSLC04, AT4G34415, AT5G55340, PRA1.B4, MYB0, AT4G03823, AT3G23300, AT1G64620, AT2G45180, AT1G73940, AT2G19980, AT5G04390, AT3G25260, CRK20,
AT1G46840, TROL, AT3G15240, AT4G01270, TRX5, AT4G17440, AT3G05170, SBT4.12, AT5G14860, CYCP1;1, AT5G39390, RCAR3, AT1G70150, AT4G38760, ILL6, AT1G03620, RPI2, AT3G58795, AT4G16770, TSB2, HAT22, AT1G76970, SPL8, CPK6, scpl48,
AT5G64320, AT5G61412, AT3G06310, WRKY11, ARR3, CDEF1, PELPK2, AT3G22070, AT1G64650, AT3G29037, AT2G04100, JAZ12, AT3G03726, IRX15-L, AT4G11845, BGAL3, AT4G22160, pPLAIIIbeta, NAC061, AT2G44060, FH8, AT2G39710, HVA22E, AT4G03600, AT1G68390,
AT2G29670, AT4G30370, PFK2, COG0212, AT5G24070, AT5G15581, GRF2, ABCG29, AT4G19410, AT5G26960, PAL3, AT5G03130, AT1G63550, FRA3, AT1G09750, BSK7, IMPA-1, RD22, RABG3B, SPPL2, AT1G50880, AT2G46735, AT4G32530, AT3G55700, AT2G34300,
GUS1, AT5G13100, AT5G20870, ATG18G, TH9, AT3G17120, TCP8, ENODL15, BBX17, GH9A1, AT2G24650, AT1G08800, AT5G23610, AT1G76185, AT5G18500, AT3G42150, AT3G03990, BBX18, AT5G37980, IQD23, AT4G32250, UBQ7, AT2G20590, AT1G26660, AT2G38152,
AT2G32710, AT5G11416, AT5G62065, AT4G27720, AT2G05812, RIC7, AT5G40450, AT4G20320, AT1G50660, AT5G43440, AT4G36700, AT2G04680, AAO3, OTLD1, SADHU7-1, AT5G57510, AT5G01890, OGG1, UMAMIT44, AT1G26370, PAA1, AT4G23080, ROC3, HCF107, AT1G33785,
ENODL16, MIR398a, AT1G11070, RUP1, ERD1, AT5G09390, AT1G61860, CLPS5, NFC5, AT3G03890, AT4G34500, HCA2, AT5G25800, PR5K, AT1G43624, AT5G48655, AT1G61080, AT1G12440, MURE, BAM5, CIP8, AT1G56670, AT1G52855, UGT85A4, OBP4,
AT4G37483, MIR169b, AT1G17910, AT1G80610, TOC64-V, LRX1, PYL2, CHLM, GPAT7, PRP4, AT4G09560, AT5G42200, AT3G02900, AT2G01640, AT1G12380, AT1G78780, CUC2, AT1G26880, AT4G34910, AT1G64290, AT4G17260, AT3G20820, CIB5, TPPH, AT2G17695,
KEA4, AT1G19410, OEP16-1, AT3G21460, WRKY28, AT3G21620, LECRKA4.1, AT2G42270, AGP11, CSP3, BIP2, AT3G20720, PDC2, AT3G62570, AT4G20080, AT2G47370, BETA-VPE, AT1G02380, AMR1, AT3G59290, OPT1, ERF7, AT1G01300, AT2G39795, AT4G34180,
CYP86A4, AT3G04140, AT2G23840, AT2G25220, YUC2, AT1G02460, AT5G62770, AT3G20390, RBP45B, XTH32, AT1G73350, AT5G15740, AT2G17064, CTL2, AT3G58820, ARR11, AT2G40360, QWRF2, AT4G18570, MPK19, AT4G24760, NP3, AT5G11900, NUDX1, AT1G01180,
SGT1A, RAB18, SLOMO, AT4G28550, AT5G07950, FLA1, MAP70-2, VPS2.1, AT5G47550, AT1G34110, BHLH32, AT5G43530, MSR2, CYP716A2, AT1G74730, UMAMIT7, GH9B18, KCO5, AT2G43235, VDAC4, AT1G64035, AT3G60897, AT3G51190, EMB3143, STY2,
AT1G54500, AT4G14360, AT5G22620, AT5G65650, AT3G14560, AT1G06330, IQD22, RIC3, MSBP1, AT5G10630, ATCTH, RHA3A, SVR7, HAM2, PYL7, AT3G57470, AT3G48860, COPT3, AT3G05910, TEM1, AT1G53260, AT5G48560, AT1G54660, GSL04, WRKY49,
PLA-I{gamma}1, NFU4, AT4G35820, AT2G36130, AT5G45730, AT3G49300, PRP2, COBL5, XIA, AT4G07733, AtCaN2, PDCB4, AT3G23750, AT4G37250, AT1G67860, HB30, AT2G38000, HON5, AT2G24530, TFL2, AT3G57540, SKU5, PLP9, ASP2, AT1G68552,
AT5G65205, PME61, SWI1, RHL1, LBD20, AT4G14740, AT3G13480, AT3G55810, AT3G55430, CYP98A9, AT3G04900, AT4G14930, PIN5, AT1G73885, AT5G67000, SGP2, AT3G04890, AT5G39370, AT5G01170, PCS1, AT1G13370, ZIP8, IBR3, AT1G29760, AT2G45710,
AT5MAT, AT5G18370, AT3G06778, CEL3, PTP1, AT4G13110, AT5G59945, MCT1, OPR1, ABI3, PRA8, AT5G54210, AT3G10330, AT1G24160, EXL3, AT5G02330, AT1G31220, RKP, AT5G05330, AT5G19025, AT2G13440, AT2G03370, LBD29, AT3G28193, SHY2,
AGP7, PMT2, AT3G51500, BPM1, AT5G54855, AT1G23710, AT1G14670, AT3G03776, AT5G37790, FIP2, AT2G22340, AT5G24318, HB-8, AT5G61140, AT5G59100, EXPA15, WRKY57, AT5G58900, UCC3, NIH, GAE1, AT2G21830, WOX8, ECR1, PyrD,
AT5G42405, AT4G00530, AT5G16210, MYB122, AT5G11930, AT3G14480, pEARLI4, GDU2, AT3G55290, GRF10, AT5G64480, AT1G15370, ATCHR12, CYP709B2, AT4G00160, PIRL1, C/VIF1, AT5G55855, FER, STOMAGEN, AT5G41450, VHA-A1, AT1G69950, OEP7, DEG1,
AT1G28685, PTR1, CRF10, AT3G12900, ATCSA-1, AT2G37960, AT3G13410, AT2G22590, AT1G02890, CYP71B5, CESA5, AT1G33600, PARVUS, AT4G38401, AT4G32090, GL3, EMB2795, NRT2.7, PUB15, AFH1, TRM33, NRS/ER, RAP2.10, AT4G13370, UNE2,
AT1G74410, AT2G36570, AT5G65470, CYP724A1, emb1473, LCR25, TRM4, EXP3, AT4G33666, AT5G66810, GGT2, PEX11C, AT1G04430, AT3G18145, AT3G06240, AT4G27560, AT1G49740, FTSZ1-1, AT3G22160, AT4G22020, ABI1, P58IPK, AT5G62580, AT2G46520, NTRB,
UNE7, AT1G13605, AT1G47340, AT5G35660, VPS35C, AT4G09580, TOM3, AT1G31175, SIG2, AT1G21470, AT5G10110, FER1, AT4G24060, AT2G47960, AT1G33250, AT5G41850, AT4G38552, AT1G32890, AT2G44630, AT1G33170, AT5G42635, AT5G63190, AT3G26510, LYK3, PUB23,
ADF5, SIB1, AT3G26930, NCED2, AT2G24945, AT4G18030, AT1G08210, AT3G52055, ZW9, AT2G37020, AT3G09580, AT1G77730, AT5G56140, AT1G53610, AT3G55550, AT3G53930, AT1G73480, AT3G56770, AT1G31790, KNAT3, PIL1, AT5G15820, AT1G69080, PLA2-BETA, SKIP2,
AT4G21192, PDIL1-3, RTNLB13, NIP5;1, AT2G35760, AT1G58007, AT5G28442, AT5G11460, AT3G23090, AT5G53220, AT5G26730, BSK2, ZFP4, IQD31, AT5G67550, MEE50, AT2G34655, UGT89B1, TFIIB, UBL5, AT2G24545, CAM4, AT4G09890, AT1G69252, AT1G29790,
AT1G27921, AT3G01570, AT3G12970, MYB100, AT1G13390, AtCDC48B, ZIP4, EDA3, AT1G73750, AT5G66310, AT1G16510, ROS3, BCB, AIRP2, AT5G35760, QUL2, AT3G10290, AT1G10350, AT1G30870, AT5G41190, AT1G29720, AT4G08555, AT5G19250, AT1G04800, AT3G19340,
AT5G53270, GLDH, AT1G21475, AT1G62422, PH1, CYP98A3, AT1G14430, AT3G06160, AGL95, AT5G04160, AT1G06470, AT5G14450, AT3G22970, AT1G25510, AT3G62620, AT5G53750, BBX13, AT3G09550, AT3G50620, TKI1, AT4G09340, AT1G71850, AT5G10130, AT1G12330, AT1G13820,
AT4G22290, GTE8, AT2G42450, MTM1, AT1G63830, AT2G44830, AT3G17640, KAN3, CLE45, AT4G00890, AT2G11462, PERK5, AT5G50860, PUB45, NSP1, FLA17, NANA, AT4G23090, AT3G26950, RCF3, RP2, RTNLB3, PMM, XXT3, FKD1,
AUG2, bZIP2, AT1G11770, PIN3, AT4G35320, RABB1a, ATL9, AT1G45140, AT4G19191, HKL3, AT5G07140, AT2G22890, AT5G60840, AT5G48730, ArRABA1h, AT5G14130, CDI, AT1G06980, GDH2, AT4G08800, ATCSLA09, GH9C3, AT1G59970, NAC058, RTFL4,
AT3G10080, AT5G13548, AT4G39760, AT2G01080, EXPA10, AT1G49280, IDL5, AT4G03816, AT1G72100, AT2G43150, AT2G35850, EXPB1, MAX2, CDKD1;3, SIRB, AT3G02740, AT3G57400, AT1G02330, ckl8, AT1G79245, EDA18, AT5G03640, MDHAR, AT2G15320, NUDX19,
AT3G61020, AT1G21790, AT1G33811, AT1G07270, MYB26, AT1G75800, TRFL2, AT3G56270, AT1G31990, DTX35, NHL2, AT5G21100, AT3G23170, CESA2, EMB93, AT5G01880, AT1G60060, CNI1, AT3G26612, AT5G15870, CYP76C6, AT4G14301, AT3G07150, AT1G30740, AT4G30250,
AT4G39838, AT3G14430, AT1G57650, AT5G63410, ALB1, AT1G76020, FBH2, 4CL3, AT5G41670, AT3G62200, PI4K GAMMA 7, AT5G18980, AT4G10130, AT2G14045, AT3G09140, MAKR5, AT5G39090, PAL2, AT5G34930, AT5G51670, AT1G53210, GIS2, AT1G29270, AT3G54804, DGL1,
AT1G75000, FLA13, AT5G55070, AT2G20110, CWLP, AT4G05070, MLP423, AT4G37690, AT1G61610, AT3G01520, CPR1, HGPT, DEG3, AT1G16630, GATL3, AT2G01480, AT3G04040, PLPB, BEN1, BGLU8, MGT10, RABH1a, PSAT1, ERD7, AT5G26680,
AT1G78410, AT4G28330, AT3G49820, HIPP25, AT5G53330, TIP, AT4G17470, PTAC13, AT1G02370, PP2-B15, SBT3.3, AAR3, AT1G01840, AT5G52540, AT5G17150, AT3G56740, AT2G20950, AT4G29000, AT2G02148, MAC3A, YAO, DOF1, AT1G07280, CYP94B1, AT3G18930,
AT3G61690, INVH, AT1G12050, AT5G52430, MEE31, AT5G13830, GID1A, ICS2, CKS, AT4G13400, ICL, NFU1, BT3, AT3G45256, NAC050, AT1G78010, AT3G52680, AT3G27865, AT2G46300, GRF5, AT3G50860, AT1G67900, GLK2, AT1G54890, AT1G47320,
CIPK4, ATRER1C1, GLYI8, GLP10, AT3G60060, RPL, AT1G11915, AT1G78020, sks5, AT1G25370, GDU6, AT3G13594, LSF1, NAGK, AT3G55350, AT3G28330, AT4G15120, AT2G32580, AT1G47271, AT3G02065, AT5G02450, AT4G08210, AT5G41460, BPA1, ABCA5,
CcdA, AT4G22380, NHD1, AT3G50682, AT4G01810, LAC10, SCRL23, AT1G69760, AT5G58410, AT4G28080, XTH20, PIA1, RAD9, LAC3, AT1G75370, AT2G25200, AT4G18380, AT4G03010, AT3G63020, AT2G43795, AT2G36571, AT5G46890, HCF152, AT5G19172, AT3G24530,
AT1G45163, GPAT3, PTAC9, AT5G28170, SCL8, MAN5, ACBP3, MVP1, CYCD7;1, AT5G38610, AT1G22350, PERK10, UGT85A5, AT1G65130, p24delta5, AT5G55100, MAKR1, AT2G45610, AT5G21940, FLA16, ABCI15, AT1G22410, AT1G52460, AT3G10810, AT2G21230,
AT5G54300, AT3G29330, AT5G23920, AT3G11285, AT1G66870, ARF17, ACOS5, BAM1, AT2G29620, AT4G16490, BPM4, HMG1, AT1G55964, AT3G29156, AT3G29776, AT1G48590, FLA10, PFC1, AT1G24290, AIR9, AT1G03830, AT1G33610, OPS, AT1G29060, ROPGEF4,
CYP71B22, CRCK2, NRT1.5, AT2G40600, AT3G51930, UCP5, AT3G53400, DFL1, bHLH093, AT1G44191, AT5G60710, AT1G76670, AT1G75295, AT4G34750, AT2G32520, AT5G49138, AVP1, AT3G01060, AT2G34140, AT3G16510, GRP7, AT4G21366, AT3G07120, AT5G17830, AT1G75900,
MTO3, EDA30, AT3G60300, LHCB4.2, AT3G02242, AT5G59170, CRK31, AT4G28800, AT1G77780, ATB' GAMMA, PHT1;7, AT1G26730, AT3G60318, ALMT9, SRP3, AT1G01350, AT2G30230, AT4G39795, MIR166d, CSLC5, COR15A, AT3G09190, AT1G49150, XYL1, AT2G38920,
SSP5, AT2G01610, AT3G10439, AT2G41445, AT4G29090, FRS2, AT1G75810, COL5, AT5G06700, AT2G18690, AT2G27310, AT2G39360, ICME-LIKE1, AT2G45434, KNAT4, AT3G06640, CYP78A5, LPP3, AT5G49790, AT5G01215, AT1G80130, HB-3, AT5G17460, TBL41, CHX25,
LACS3, AT3G51990, AT4G17453, ERD10, AT1G13930, ATMDAR2, AT5G10410, LAS1, AT4G12410, ABCI21, AT1G60380, AT4G18520, AT4G13120, PHT4;3, GATL2, ACR7, GAUT15, LIL3:1, AT4G14615, APE1, AT5G39410, HAG1, AT1G27100, MEE27, AT3G61900,
MTHFR2, AT5G04310, CPK16, BGLU7, EB1a, AT1G65950, AT1G62050, XTH8, AT3G09505, AT1G30720, FRI, AT1G31240, AT5G51590, PRK6, AT1G17345, RLM3, AT5G50040, RABB1C, AT1G64450, AT2G19850, AT4G03260, TOE3, AT1G52910, AT2G46630, CCR1,
AT4G14090, GATL7, UGT72E1, ROPGEF1, AT1G64385, IDD4, scpl18, Hop1, AT2G36695, AT2G13960, MUR4, HINT 2, AT1G26771, AT2G46490, AT1G72110, AT3G61721, AT4G29400, DPBF2, WRKY40, IAMT1, AT2G28220, PLAT2, AT5G04690, AT2G42520, AT5G08450,
AT3G24850, AT4G01110, AT5G51800, AT1G12250, ERD3, AT1G62981, CYP84A4, AT1G77330, MAPKKK17, AT5G24340, AT3G03852, HB16, TIM50, PIN6, AT1G40101, AT1G15825, ABCG33, AT2G47550, AT5G25100, GA20OX3, AT5G09540, TAG1, AT4G28930, AT2G45040, ALE1,
LBD9, PIP2E, AT1G19835, AT1G31710, AT2G03990, AT5G03380, AT1G11125, SWEET12, AT2G44250, AT5G11700, AT1G17630, AT5G14495, AT3G62590, AT4G16060, AT5G03060, ANAC087, GSL05, AT4G11310, AT4G16240, sks15, TCP1, AT1G31720, AT3G48550, PCK1, AT3G42950,
AT1G02305, AT3G53990, AT4G30150, PGIP1, AT2G24255, AT5G66770, AT3G19550, AT5G11770, ABCG18, AT5G54630, SK32, AT5G43680, AT2G32070, ATPMEPCRD, AT5G49920, UXS1, AT5G44980, AT3G48745, ASIL1, AT3G18230, smB, AT2G33690, AT1G35790, RNS1, FRS9,
AT1G74640, ADPG1, AT4G23915, WOX12, VSR1, AT2G32220, AT1G62240, PHB3, AT3G52030, SAPX, AT2G04190, AT5G51890, GPAT6, AT3G46250, AT5G13810, AT1G54200, SLP1, AT5G04960, CMPG2, BGLU25, AT1G69572, AT1G77855, ATX1, NDA1, UBC9,
AT1G13640, RUP2, AT3G06770, OXS2, AT2G36030, GLOX1, AT1G75710, AT3G43220, CPSF73-II, AT1G28540, YY1, AT2G04090, AT3G43583, AT5G43450, AT5G53486, AT4G26940, AT5G41180, AT3G44140, AT1G16080, GT18, AT1G04660, AT1G11550, AT1G76620, AT3G54940, HMT-1,
AT1G75670, RECQL2, CP1, AT5G62720, CEJ1, TTL1, AT5G56560, DIM1A, NAC075, SBT4.13, AT3G01630, AT1G73860, AT3G11320, AT2G14245, AT1G67570, MOL1, MUM2, AT4G13600, UGT85A7, EXO70H7, AT2G24230, AT5G26630, AT2G20920, DGK7, AT3G06590,
LGT8, AT4G38030, AT1G28620, TPPI, AT3G63095, AT2G22900, PAPS3, SHM1, AT2G20835, AT5G28295, SUC5, AT1G15140, NRT1.6, AT5G48020, ATBETAFRUCT4, AT4G39170, HMGA, AT2G37310, AT2G37660, AT2G01010, ANL2, RR1, AT3G28590, GATA11, AT5G54720,
TAF12, HK3, AT2G23690, MOS2, AT1G27210, AMY3, AT2G18570, GLT1, AT3G13140, ASA2, AT5G01732, AT2G46915, CINV1, AT3G26470, AT3G62820, AT4G24170, AT4G10940, AT1G78560, HOG1, BSK9, AT2G16760, AT4G39600, AT5G01790, PYD4, MKK9,
LTP, AT2G43580, AT5G43410, AAP5, AT1G02180, LEA14, AFP1, COX17, FIB2, AT2G25430, AT3G06070, EMB2219, AT3G06410, AT1G43810, AT1G65710, TRS120, AT3G07540, RAP2.1, AT1G04684, TAF11b, AT5G45000, AT1G52100, SERAT2;1, AT4G15650, AT3G51270,
APG8A, AT4G37550, AT2G18630, AT2G21920, HPR3, TET3, ERS2, SCO3, AT1G33330, AT2G45120, AT1G22065, UMAMIT21, RAP2.9, AT1G77880, AT1G73240, MYB29, SAR1, LPA1, AT1G04330, GATA5, TBL27, AT3G25060, AT1G23030, ALPHA DOX2, AT1G29100,
AT5G57080, AT5G05830, AT3G15180, COR413-PM1, GLR1.1, MYB22, AT1G48090, AT1G60505, AT5G59210, BGLU16, AT2G14846, AT4G30780, AT1G70630, AT5G41900, MBAC1, AT3G57640, AT1G55450, EXL4, AT5G55010, PRA1.B6, BRG3, CYP735A2, AT1G32650, AT5G49370, AT5G12460,
EIR1, CLE43, SLY2, AtIPCS3, PYL12, KDTA, SFC, KIN2, NUA, EMB3135, SK13, AT5G10120, TCP11, JAR1, PDE331, AT3G28830, AT2G33410, AT5G56590, MIR166a, YUC4, AT5G55570, AT4G07825, AT1G32290, GATL5, AT2G45870,
AT3G04840, AT3G44430, PDX1.2, BHLH100, AT3G05510, AT1G58037, AT4G33870, GALS1, AT2G27080, AT2G47830, AT4G27620, CHR11, NIC3, AT4G18670, AT1G58590, MYB39, BTI3, AT3G18535, AT2G36090, NGA2, AT3G22810, AT2G42320, AT1G11360, AT1G13350, AT4G35985,
ABCG5, AT4G05260, GAF1, AT3G03440, AT1G70420, UGP1, ABCB9, HB34, FDH, AT2G35570, CSP41A, AT5G35960, ABCG31, NPL41, AT5G49530, GALS2, AT2G47720, PHT4;2, KT2, AT5G04420, XLG2, AT5G45275, AT1G78260, AT4G25660, AT1G32760,
DGR2, MSH3, CAT3, UBC12, AT2G42290, AT1G73610, AT3G22560, ROXY1, AT3G24600, AT3G13672, AT1G35220, AT1G27020, AT5G20260, AT5G51490, AT4G24790, AT1G62970, AT1G70990, AT1G32928, PERK13, AT5G22875, DAU2, AT3G48600, AT2G47844, AT2G41170, TRM25,
ATA1, AT2G02780, AT4G22592, RALFL24, AT1G80850

Transcription factor: ERF38 (AT2G35700)
